# G protein-coupled acetylcholine receptor binding

Organism: Rattus norvegicus
Source: Gene Ontology annotations
Aspect: molecular function
Evidence codes: IDA direct assay

Binding to a G protein-coupled acetylcholine receptor.

Genes annotated directly (1):
- Chrm3 (cholinergic receptor, muscarinic 3): enables, IDA PMID:9316844

Identifier: GO:0031789
Synonyms: G-protein coupled acetylcholine receptor binding; muscarinic acetylcholine receptor binding
Parent terms: is a G protein-coupled receptor binding
